photophobia
Homo sapiens, Harmonizome dataset HPO Gene-Disease Associations

Excessive sensitivity to light with the sensation of discomfort or pain in the eyes due to exposure to bright light. (Human Phenotype Ontology, HP_0000613)

Link: http://compbio.charite.de/hpoweb/showterm?id=HP:0000613
Set type: phenotype
Association: gene-phenotype associations by mapping disease genes to disease phenotypes
Measurement: association by data aggregation

Genes (147):
SLC6A19, IL12RB2, XPA, RGS9, RLBP1, PRPF8, FSCN2, SNRNP200, CDHR1, GNAT2, RPGRIP1, IMPDH1, RIMS1, TIMM8A, IDH3B, OPN1LW, PRPH2, EYS, IL23R, ST14, LRAT, FAM161A, RAB28, ARL2BP, IMPG2,
CRYGC, GPR143, PLCD1, CERKL, KIZ, PRPF31, ALDH3A2, CACNA1F, WNT10A, FOXC2, CRB1, NR2E3, PIKFYVE, RGS9BP, MERTK, RGR, ROM1, ADAM9, TACSTD2, C4A, SLC45A2, RP1, LYST, UNC119, PDE6B,
PRPF6, ARL6, SAT1, PRPF4, RPE65, CACNA2D4, ZNF513, MBTPS2, KCNV2, PCARE, CNGA1, EDNRA, BEST1, RBP3, TNF, TUB, LRMDA, TYR, POLH, MAPT, GUCY2D, ALMS1, PDE6H, CRX, GJB2,
RHO, TAT, PDE6A, XPC, SCN1A, NOD2, GUCA1B, CNGB3, TTC8, STAT4, RAX2, DHDDS, PNPLA6, NEK2, CNGA3, RP9, CNGB1, CFAP418, ABCA4, TP63, MEFV, AIRE, SAG, KLHL7, OPN1MW,
SEMA4A, POC1B, HLA-B, SLC24A5, RPGR, MC1R, CNNM4, DRD5, AIPL1, CTNS, MITF, CLRN1, RP2, PRPF3, HARS1, GUCA1A, PDE6C, TGFBI, MCOLN1, GJB6, IL10, SLC7A14, PROM1, ERCC2, TULP1,
PDE6G, SLC39A4, RDH12, PITPNM3, PRCD, OCA2, SPATA7, AP3B1, TOPORS, TLR4, PCNA, DDB2, NRL, USH2A, CA4, ERCC6, LTBP2, PCYT1A, NMNAT1, MAK, OFD1, CHST6
